Term: adrenal gland (part 2 of 3)
Species: Sus scrofa
Database: TISSUES (Jensen lab), experiments channel; confidence from 1 to 5
Description: Either of a pair of complex endocrine organs near the anterior medial border of the kidney consisting of a mesodermal cortex that produces glucocorticoid, mineralocorticoid, and androgenic hormones and an ectodermal medulla that produces epinephrine and norepinephrine.
Identifier: BTO:0000047
Parent terms: is a endocrine gland; is a viscus
Aspect: BrendaTissueOBO

Genes annotated directly: confidence 0, Array, continued:
UPP1 UPTI URB2 URM1 UROD USB1 USF2 USP1 USP11 USP2 USP21 USP28 USP35 USP36 USP47 USP5 USP54 USP6NL UTF1 UTP14A UTP18 UTP3 UTP6 UTS2 UXT
VAMP1 VANGL1 VANGL2 VARS2 VASH2 VAV2 VCAN VDAC1 VDR VEGFD VENTX VIL1 VIPAS39 VIPR1 VIPR2 VLDLR VPS26C VPS37D VPS54 VRK1 VRK2 VRK3 VSIG1 VSTM2A VTI1B
VWA1 VWA2 VWF WASF3 WBP2 WDCP WDHD1 WDR24 WDR27 WDR3 WDR33 WDR37 WDR38 WDR45 WDR46 WDR6 WDR62 WDR76 WDR77 WDR87 WDR91 WFDC1 WFDC3 WFDC5 WFIKKN2
WHAMM WIPF3 WIPI1 WIPI2 WNK2 WNK3 WNT1 WNT10B WNT2B WNT4 WNT5B WNT7A WNT9B WRAP53 WRAP73 WRNIP1 WWC2 XIRP2 XKR4 XPA XPO4 XPR1 XRCC1 XRCC3 XRCC6
XRRA1 XYLT1 YBX2 YDJC YKT6 YOD1 ZAN ZBTB1 ZBTB18 ZBTB2 ZBTB26 ZBTB35 ZBTB37 ZBTB48 ZBTB8A ZC2HC1A ZC3H12B ZC3H4 ZC3HC1 ZCCHC4 ZCCHC8 ZCRB1 ZDHHC1 ZDHHC15 ZDHHC18
ZDHHC2 ZDHHC23 ZDHHC7 ZEB1 ZER1 ZFAND2A ZFHX4 ZFP30 ZFYVE26 ZFYVE27 ZIC1 ZKSCAN4 ZMAT1 ZMAT3 ZMAT5 ZNF134 ZNF142 ZNF143 ZNF146 ZNF174 ZNF18 ZNF182 ZNF184 ZNF2 ZNF23
ZNF25 ZNF250 ZNF26 ZNF268 ZNF276 ZNF277 ZNF283 ZNF287 ZNF335 ZNF34 ZNF346 ZNF365 ZNF385A ZNF385B ZNF395 ZNF423 ZNF428 ZNF438 ZNF449 ZNF45 ZNF451 ZNF467 ZNF48 ZNF511 ZNF516
ZNF518A ZNF521 ZNF536 ZNF541 ZNF572 ZNF576 ZNF582 ZNF583 ZNF606 ZNF613 ZNF622 ZNF624 ZNF629 ZNF641 ZNF648 ZNF655 ZNF671 ZNF684 ZNF687 ZNF689 ZNF697 ZNF7 ZNF740 ZNF76 ZNF777
ZNF787 ZNF79 ZNF792 ZNF81 ZNF830 ZNF831 ZNF839 ZNG1 ZP4 ZRANB3 ZSCAN12 ZSCAN31 ZSWIM8 ZW10 ZWILCH

Genes annotated directly: confidence 1, Array (4149):
ASIC1, MTHFD2L, UXS1, MOSPD1, RTN4R, ZNF507, CRY1, ZDHHC14, PARP3, MIER3, RASGEF1B, SYTL4, VPS36, DELE1, EIF3E, CNTN4, ARFGEF1, F1RIK6_PIG, NABP1, DENND11, NHS, CDH2, COPS8, NICN1, PRUNE1,
MIR210, PARP14, SRGAP2, SLTM, PCSK7, CYTH4, FBXO6, ACADVL, TRAK2, CRHR1, MTMR2, FRY, EFR3A, PREP, COL18A1, TTI2, SIDT1, MRPL22, KCTD3, TRIM9, C12orf4, MGRN1, SF3A3, MCM8, SSH1,
BLTP1, TLK1, SLC22A17, LTA, MET, MYH1, SNF8, CWF19L2, NAPG, RNPEPL1, MRPL47, NDUFA9, RAB22A, AKR7A2, MBTPS2, RHOBTB1, KPNB1, RFC2, E2F4, IL13RA1, FUCA2, PAPOLG, CMKLR1, SETD2, CMPK1,
ZFAND2B, IL1R1, LDAH, ZFPM2, PPHLN1, DLST, RASSF8, CCNC, CEP68, GHSR, SND1, RSPO3, GALK2, MRPS24, CD1D, TUT7, ARHGAP12, EXTL2, ZPLD1, POGZ, CMBL, SPNS1, ARHGAP28, HCCS, GATC,
THY1, WIPF1, RHOJ, CTSA, SMARCB1, HMG20A, GYG1, NEFL, MTA3, TNFRSF19, ANXA4, OLFML2A, LOC110255326, RBBP9, C1QTNF1, EIF3J, LMNB2, ARFGEF3, TG, ZNRF2, TADA2A, MIF4GD, EIF4E3, ANGEL1, NR2C1,
REXO5, INA, CLU, AGPAT2, TMEM106B, NIF3L1, TNFAIP3, IRAK4, SNAP23, DDHD2, ASAP1, SNX2, NAV1, CCNB1, APEH, LAMP1, SAP30L, DCTD, TMA7, NIBAN2, PCNX4, RPS23, KMT2C, CHCHD3, CHM,
JPH4, AKAP9, PRPF4, JMJD8, NR4A2, MMUT, DHX32, ASXL1, TAF4, NUP98, RAB31, ANKRD10, IDH3G, CUEDC2, MRPS34, AAR2, TOP2A, DNM1, LSAMP, COX7A1, SPTLC2, DNAJB5, IARS1, CNOT3, PEDS1,
ME2, TMX4, TKTL2, LOC110259162, TM2D2, SNTB2, TTC14, VHL, ILK, CSF2RB, STOX2, INTS8, SKIL, C20orf194, PANK4, ITGA8, BNIP2, HCFC1R1, FZD7, CADM2, SLC44A4, NUP205, BCL9L, GALNT2, CLEC2D,
SPOCK3, ZNF827, FHL2, HEXA, ALG3, STAU1, ECI2, SNX9, CCDC39, CCNJ, CTRC, NTAQ1, ZBTB39, COG4, F1S0K0_PIG, PI4K2A, CLCN5, NDUFB11, EIF1B, PEAK1, OPA1, CCT6A, SPPL3, WDR86, TTLL12,
DDR2, PHB2, MED9, ZNF326, CDK10, CD2AP, MRPS35, UNK, ZNF518B, TIMP1, ORMDL3, SERTAD2, ALDH9A1, TTC9C, POLD3, KLHL42, SH3GLB1, SEMA7A, TWF2, ARMCX2, ATP6V1D, SP3, PRRX1, GNPTAB, WFDC2,
ENSA, ERMAP, IP6K1, POLH, SCAF4, TCF7L2, HEATR5B, SPRY1, MIS18BP1, LOC100624131, INTS6L, AMD1, USP45, IGF2BP2, CASTOR1, ERCC8, CHPF2, NTAN1, RGPD4, RGL2, EIF3A, LRP12, ZCCHC17, TAF4B, LOC102162486,
CCDC82, LIG3, SRPX, CNOT9, FGGY, NXN, GGA1, IBTK, RELT, TSEN15, ANKRD50, RPL13A, POLR2B, PREPL, CAB39, SSPN, MX1, GOLGB1, TMEM131, BCL6, GRIN2C, ADCK5, FBXO42, DPY19L3, ECPAS,
SCAMP3, CMTR1, ERLEC1, COG7, TSC1, NDUFAF3, POM121C, PPME1, PIGO, ARPC1B, ARID4B, RIOK3, APLP1, NIFK, DLD, DNAJA4, UBA5, ALG6, TET3, NEMF, PLEKHM1, RYBP, COG5, HMOX2, PDZD8,
DENND1A, SAMD4B, N4BP2, DPYD, GATAD1, DECR2, BOC, SGPP1, CDC42BPA, MCEE, HCFC2, USP15, POLR2G, UBD, CLPB, CCDC97, SCART1, ADAMTS9, C8orf37, CHN2, MKRN1, TFAM, CST3, PLXND1, TRMT112,
ZNF512, TRDMT1, TENT5C, FRZB, STRBP, IDH3A, LRPPRC, TRIM23, ATPAF2, XPC, FKBP4, KALRN, MAP1LC3A, OXCT1, CDK2AP1, MIGA1, NAV3, RFC3, SPOCK2, NAPA, CNIH1, ZNF703, CNOT2, CSRNP1, NADK2,
TMC7, LOC100736566, ITSN2, DLG1, MCOLN2, ZCCHC7, TRPC1, C2CD5, BAMBI, YLPM1, EIF4A3, ZNF618, PIGN, TSPAN7, EHMT2, RWDD4, GSS, SNX30, HLTF, WASHC4, RAB6A, GMPPA, AAMP, BCL6B, THOC7,
MTMR3, LIAS, HGSNAT, EMC1, SLC38A11, UBXN4, FRMD3, LACC1, SESN3, FLRT3, CCDC90B, RRBP1, NAGK, RHOQ, TRAM2, NPEPL1, GMCL1, IFT46, RIC1, INTS6, FUT8, CPNE1, ANP32A, WNK1, STIM1,
ZNF384, ACIN1, RBM7, B4GALT3, EFNB2, AP2A1, MYC, MRPL39, S100A11, CUL2, FLRT2, FAIM2, IFI30, DCAF17, LRRC47, CDK9, PLEKHB2, NTN1, TRAPPC8, NDUFB9, VAPA, TMEM203, MBD6, IRAK1, ZNF862,
COL4A4, CITED2, MIR182, PLIN1, KIF21A, RMI2, RFK, TRPM3, CTIF, ZC3H7A, SRSF4, NEK9, CD84, SZT2, CDK5RAP3, DDX18, SNX5, MIR326, AHI1, C1QL4, CA12, CNPPD1, TRAF3, ITGA5, F1SCQ0_PIG,
ATP23, ELF1, BTG1, DNMBP, COX7A2, LAS1L, AKAP11, CLK2, FBXO8, FOLR2, RNASEH2B, RET, OCRL, NDUFS2, RCN2, RFX1, GPX4, DISP1, POLR1H, RANBP3, CDK12, KAT14, ENTPD7, DCP1B, HCN3,
KLF6, COMMD1, INPPL1, APAF1, BRI3BP, RBMS2, POLB, ZC3H12C, TMEM255A, SPNS2, SENP1, SYT1, MLLT3, CRAT, UFSP2, CLPX, GNL1, NUDCD1, RBM6, UNC45B, SP1, TGFBR3, K7GNK3_PIG, LEF1, LIN54,
DONSON, SEC61A2, MRPL48, PAFAH1B2, IDH3B, CDK5RAP2, METAP1, ACP5, HERC4, KCNIP2, PRSS55, COX15, TWSG1, PCOLCE, ZMPSTE24, H2AC20, GLIS3, NEDD4L, GAP43, OLFM1, EXOC7, SUPT7L, APOA4, EXOSC8, ATP6V0A2,
ABCF2, MAGED1, SUSD6, ASTE1, CACNB2, MIR935, LEPROT, NOL12, CHD4, CAB39L, CNOT7, TOP2B, CLDN5, I3LA07_PIG, LSMEM2, BAG4, GIGYF2, SPTAN1, TMEM248, GORASP1, BTD, ADCY1, MOK, HOXA5, GM2A,
PLXNA4, BFAR, HIC2, CADPS, CHUK, ZNF217, GLIPR2, FAM204A, KANSL3, FRAS1, PPARD, ABCB9, EGFL8, TRIM47, PARP8, PUM3, REL, FHL3, THAP11, ATG7, RETREG3, CHMP2A, CCT5, CRKL, SNAP25,
SCD, SEL1L3, EXOC5, FAM168A, SLC30A1, CD36, NIN, IQGAP1, MYBL1, PUS1, ANAPC4, SYNPO2, AGPAT3, SMARCA1, ZNRF3, AGAP1, SNX3, PGD, C1QA, BACE2, ACACA, LSM14A, DPAGT1, SELENBP1, ATAD2B,
PCNA, GHRHR, MDM2, NCL, CPLANE1, EXTL3, HOXA7, ADGRA3, SLC37A4, VPS41, FBXO3, F1RNZ2_PIG, POLR2A, KLHL22, STRADB, TRAF3IP2, CARMIL1, RFLNA, MTMR7, ORC3, LIPE, CHMP5, DENND4C, HRH4, PSEN1,
GBF1, RPL39, USP34, MRPL35, CCNG2, PPCS, PTPRE, MRPS2, STAG1, MAP3K1, ATXN7L3, LRATD2, LGALS9, CWC25, ABHD4, TBL2, NKD1, ARHGAP24, CYP4V2, COX4I1, ADAMTSL1, GP1BB, UTP20, MIR23A, PRTFDC1,
RHOT1, HAND2, KHDRBS3, DOCK2, SULF2, PCSK5, SFRP2, C4A, ZNF280C, HVCN1, RALB, UBR2, ANKRD46, DPP4, CENATAC, DHRS7, ZFYVE9, HHIP, PSMF1, SLC25A1, PARP11, MCRIP2, PHRF1, MIR130B, STXBP1,
ZNF362, DNAJC13, NEFM, ABR, YPEL1, CLIP1, TSC22D2, PINX1, SLIRP, XPOT, PFAS, DBT, RSRC2, DNAJC14, MOB1B, INO80D, SRSF9, AQP5, RNF145, ACTC1, ATOSA, LPIN1, CXCL16, RB1, THBD,
TCP1, GIGYF1, MGMT, LOC100513889, CSF3R, FDPS, CLVS2, UTP4, PITPNM2, LHB-2, MIR1343, OSBPL1A, TBCK, SERTAD3, CYC1, GEMIN5, HIP1R, ZDHHC3, SLC35B2, VSIG10, ARMC9, EFCAB7, TMUB2, HHAT, CPE,
MAP1LC3B, GORASP2, BICC1, RIC8B, DENND5A, STK38, RERE, STK16, ZKSCAN8, PTTG1IP, ARHGAP17, NRF1, EFCAB14, FNBP1, ABI2, SULT4A1, RPS25, LOC100154128, TENT5A, KCNQ4, MRPL1, AFF2, DKK2, ZMYM2, CLMN,
SLC25A38, HSDL2, MMS19, LRR1, ASB3, EEF1AKMT3, MTX1, TP23, EDF1, RNF167, DHRS3, M6PR, PPIL2, PSPC1, ITGB1BP1, USP38, ATP10D, DNAJC8, THSD7A, MBD5, XKR6, SARM1, TCF4, CDK7, HDHD2,
RUSC2, DCTN2, K7GSB8_PIG, MAN1C1, RNF41, CPXM2, RBM26, SEC24B, F1RJS7_PIG, CDH13, STUB1, TMEM183A, MIEF1, GLO1, PIGB, SENP3, ABHD14A, TDG, BMP7, CLEC16A, CACNG8, LOC100525350, INTS4, CCPG1, AKIRIN1,
BTBD1, RPL32, WDR48, SMAD9, ACER3, SLC61A1, TM4SF20, KLHDC3, SFXN4, PIK3C2A, PGAP1, UGP2, ENG, GDI2, NEK1, PTPN21, POC1B, UCHL1, ssc-miR-1249, UBLCP1, NDFIP1, POLR1D, DMXL2, NEDD1, ATP7A,
CNOT8, MOSPD3, CNTNAP5, I3LM43_PIG, PHC3, DNASE1L1, BMP4, MTMR1, ZFP1, ZNF106, BROX, RBBP7, VKORC1, TENM3, MRPS31, RNF40, COQ9, DLGAP2, MANBAL, ATG2B, TPCN1, FKBP5, STK17A, SNAPC3, CSGALNACT2,
R3HDM1, DOCK1, BCL2L13, LOC106504189, DGKQ, DCAF12, MIR383, SELENOT, HSPB8, LOC102164547, NOM1, TSNAX, TBC1D15, CD53, ABRAXAS2, WSB2, HHEX, ACSL6, ABCA1, MTUS1, KYAT3, SLC18A1, MKNK1, ELOB, RPE,
EPB41L1, C6orf89, COX5A, UBALD1, PIGC, CIB1, FAM102A, PDCD11, NRSN2, ANKRD34C, SH2D3C, CZIB, RAMP2, F1SDC8_PIG, RASSF2, MMP24, HAMP, SHISAL1, VTN, KIAA1671, C11orf52, UST, GCN1, SS18L2, HIRA,
WAPL, CNRIP1, TMCO1, CKB, LRRN4, PUS10, KLF13, ssc-miR-199b-5p, KCTD5, AP2B1, CRISPLD2, CTSS, COQ6, EMC10, CILP, DGKE, MTARC2, TMEM120B, SOD3, HAUS6, ZBP1, PPP1R15B, BIN1, GRIFIN, SEC61A1,
GTF3C5, CTDNEP1, EIF1AD, TCF25, GTF2B, BABAM2, HS2ST1, SACK1A, LOC100522887, ZBTB47, UBE3C, CHI3L1, RECK, SLC52A2, TRARG1, XPO1, NT5DC2, CCL19, UBXN7, RUBCN, INTS12, SDC2, NCBP2, DERL3, SUPT3H,
PPM1F, TMEM47, LPIN3, C11orf54, SPAG9, ARL2, PPP2R1B, DCUN1D5, NDFIP2, LOC100513346, INPP5K, OSBPL3, TAMM41, LAMA4, DENND10, GGTA1, MEST, GABARAPL2, TPD52, TMEM87A, WDR11, PLA2G7, RASIP1, PCLAF, NIPBL,
LOC110258620, ZZEF1, PIH1D1, GBE1, PRKAA2, CYTH1, MCF2, TIMM21, TBC1D19, MOSPD2, ADAMTSL3, TCTN1, SMNDC1, CATSPER2, SLC38A5, TRPS1, VKORC1L1, SCYL2, TET1, LOC100624149, ANKRD6, COX17, MYEF2, BHLHE41, NPY1R,
PREB, NUP133, PHACTR2, MED15, FOXP4, MSL1, TXNL1, ZNF674, ENO1, SMAD2, GGNBP2, FITM2, KPNA3, DGKH, NOL11, PCF11, ZNF445, BASP1, SMTN, LZIC, VPS72, ZDHHC20, SLC34A2, LOC100522569, ABHD13,
SLC41A1, RASA2, ZBTB43, RYR2, GOLT1B, DCBLD2, WDR26, SP4, ARL1, SEC22C, CDKN2A, CLIC5, POLR2C, TMEM175, PPP4R3A, VASH1, FBXW4, PIP5KL1, LONP2, PEMT, USF1, ANAPC7, PFKP, ELP3, CIAPIN1,
RNF26, JAM3, TMEM214, COL22A1, GNPTG, I3LAX9_PIG, COMMD4, CDC26, TNC, PCSK1N, TOR3A, EML5, RABIF, LMO4-2, TRMT10B, PCDH15, MIR214, ZSCAN29, ARGLU1, SLC39A8, GPATCH2L, SLC9A1, ARL2BP, SCFD2, SMC6,
ERC1, FGD1, MRPS5, ITGA6, KITLG, RBM48, CCNT1, EHD4, PARK7, RPL27A, LOC100623255, GNB5, ABL2, TMEM167B, CYP2A19, RICTOR, ZNF706, QTMAN, ATG3, FBXL3, NOP10, ARL15, RAPGEF1, PYGL, SLC4A4,
ADH5, CAPN5, UFC1, JCHAIN, PARL, GGCX, RAB3GAP2, FAM174B, CTSZ, FAM76A, DST, SCO1, COX7C, MTARC1, ANO10, CBX5, TTC3, GRB10, CDK20, POSTN, ADAMTS6, CLN6, ZNF398, RBM14, NSUN2,
EIF4E, MTSS1, FLNB, CAND1, THOC6, GSPT1, RABEP1, DBH, LRTM2, ADAMDEC1, ATP5MF, METAP2, VEZT, SLC35A5, OCIAD2, LMF2, PPARG, SLC18A2, PLOD1, MINK1, INTS3, MKKS, SECISBP2, CPOX, KTN1,
ADHFE1, TXLNG, ECHS1, ZNF318, SERPINB9, WDR75, RALGPS1, PRRX2, MAL2, IPO13, SOBP, DNAJC12, PLEC, AHCYL2, RGL1, UNC5B, TTC28, TDRD3, LAMTOR1, XPNPEP3, TP53BP2, FKBP14, FARP1, ATP6V1H, KCTD12,
CDH11, ABCB10, DPP9, KIZ, FAM114A2, JADE2, NQO2, NFKBIZ, STK24, DTNA, ATP1A4, CCN3, ABHD12, DBNDD2, RETSAT, CDK8, THUMPD3, EFHD1, AKT3, CLCN3, PLAT, ARMC1, LOC100515348, IMMT, IRAG1,
PHKA2, CA10, GLUD1, SYF2, ANTXR2, DUSP12, HDGFL3, TSHZ1, SEPTIN2, RTF1, NCKAP5L, ZC3H14, RASL11B, DCAKD, SPATS2, ARHGAP29, XK, GTPBP1, HSPB6, TLN1, SETX, SDK1, PAX2, MRPL45, PI16,
PRMT1, GNG10, ANK2, PRORP, PPP1R15A, SF3B4, POPDC2, MIF, LMO3, CENPK, NRBF2, SAP30BP, NCOA3, SNRPA, ANKFY1, LDHB, GZMB, PSMB7, DAB1, LUZP1, CMTM6, DUSP11, FAR1, SPRED1, MIR320,
NOTCH2, LRRC39, CIAO1, SOCS5, ATP5PO, TXNDC11, IGSF3, PDCD5, BBC3, PPWD1, SMARCAL1, PLEKHA1, RAB3C, LOC100624152, ATE1, SREK1IP1, EMP3, ATXN7L1, TLCD3A, XRCC5, SPRY4, HMGB1, PDSS2, LPP, ADNP2,
I3L7K4_PIG, TASOR, KCTD9, EAPP, PLCB1, FXYD7, HYOU1, THBS2, MADCAM1, DRAM2, SPPL2A, C8orf82, I3LKY7_PIG, WDR12, NCOA5, KIAA1549, POLR2M, ERG, ME3, DNAJB4, ADGRF5, STBD1, MTHFD1, SLC2A12, TOR1AIP2,
RASAL2, NRIP1, RIN3, IGFBP4, TRPC4AP, NPPC, IGF2R, MARK1, OGT, HM13, RAB30, BRD7, RASL11A, DNAJB3, SMAP2, SNX1, RAB18, DPP6, SNAP29, SRSF10, NSDHL, ELOA, SECISBP2L, ADO, PLCL2,
DCT, SMO, CXCL12, A0A5G2QK97_PIG, SCLT1, LOC100511937, ABCB8, CBL, MPHOSPH9, ENOSF1, GATA3, EFL1, CERS5, PFN1, MRPL38, TNFRSF11A, TULP4, MORC2, FGD4, PCCA, COPS2, TTC13, CHODL, ROCK2, ZC3H13,
SORBS2, CNTN1, PACSIN2, MESD, GOLPH3L, GID8, SFT2D1, GTF3C3, SLC40A1, SLC12A7, TNS3, AAK1, ZSCAN26, UBA6, ZDHHC16, MFNG, SEMA5A, EPHA4, BACE1, GINM1, PI4KB, RNF103, VPS53, KCNN3, LOC106506400,
ATP10A, FBXO33, CHD6, TEX264, SGSH, SORBS1, RCBTB1, ARPC5L, SPCS3, IFT122, MYADM, SLC25A35, SLC25A12, CPPED1, NPTX1, CHST15, IKBIP, RPA3, NUP153, CRBN, TMUB1, SLC35E3, POU2AF3, CCL21, AAGAB,
FGF9, TYSND1, DDX24, ADGRA2, PTPRC, ZBTB7A, PITPNB, DNAJA3, AUP1, KLHL18, KAT6A, LSM6, BBS4, SRC, DUOX2, CORO1C, RELN, BUD13, THNSL2, SBNO1, ZDHHC6, FCHO2, TMEM176B, TMEM128, PTCD3,
CHST2, NONO, PNP, GLS, EXOSC4, CDC25B, CNNM3, LIN7C, NCOR2, PEA15, P2RX5, SLC25A44, RNF144B, UACA, A0A5G2QBT0_PIG, CAVIN2, ADPGK, DIAPH2, BRD10, TRAPPC2L, FGFR1OP2, GPER1, CCT7, RBL2, POLR3K,
MIR195, WDR59, SEC23B, AIG1, DDX10, PTOV1, PITRM1, TBC1D8B, BCKDK, DIP2C, KLHL5, TGFBRAP1, STXBP3, PGM2, MAP2, DYNLL2, PWP1, XIAP, MIR370, EMC3, CEP89, AUTS2, PEG3, ABI1, TEP1,
TOP1, ZNF770, NR1D1, MRRF, VPS39, SLC35B4, CREBZF, PDE10A, MTO1, USP40, AK2, PODXL, CIART, CRAMP1, PGS1, A0A5G2QDW9_PIG, MIR503, SRGN, FBXO9, HELZ, CCT2, TXNRD1, ABCA9, LRRC20, FBXW11,
GPR107, MRPL14, BLTP3A, THRB, PER1, SLA-DQB1, ATXN1L, CEP295, RNFT2, CIC, UBE3B, TRERF1, EBP, MPC2, TP53BP1, TLE1, FAT3, DHX15, GOLIM4, CTTNBP2NL, NME1, CDAN1, XRN2, HIPK4, VAMP3,
UTP11, EHD1, IGSF11, PIGP, CHMP2B, INVS, WBP1, KDM1A, SLC39A7, ACTR1B, MYO5A, SUCLA2, SKIC8, DEPDC5, CAMK1, NKAIN1, PLEKHM3, ZDHHC9, CAMKK2, KLF7, ANXA7, TTC33, VPS13D, RGMA, PPIG,
CCDC127, EMSY, COPS4, FCHSD2, DOCK5, NSD2, ADD2, ATP5F1E, CYB5A, PEBP1, UBTD2, RNF115, ETFA, RBSN, IKZF5, ARPC3, STIP1, SRXN1, SH3BP2, SOX13, SZRD1, MRPL46, EPHA7, PHF19, AMZ2,
NME6, SLC38A9, PPP2R5C, VCF1, IPO9, SLC25A25, BSDC1, PDE4D, KATNAL1, TFB1M, MBOAT2, BLOC1S2, HELB, SMYD2, MTCH1, DERL1, RNGTT, BRPF3, SLC38A12, MROH1, CSTF2T, TNFRSF1A, SSR1, MYO1E, FOXJ3,
XBP1, HIVEP1, PLD1, RNF181, SRP9, TMOD3, SCARA3, SCRN2, MAVS, SESTD1, CORO2B, SLC35G1, FXN, AZI2, SIPA1L1, ZCCHC14, GTF3C4, AHCY, SKP2, EXOSC1, USF3, ELP2, ZFC3H1, KIF7, GNA12,
GAB2, MAD2L1BP, AVEN, KMT2D, PRPSAP2, UBE2Z, MON2, MTMR9, UBL5, LOC100514282, MBIP, IRAK2, LZTFL1, PARN, SEC11A, ssc-miR-769-3p, BMS1, DENND6A, METTL4, PIR, MST1R, NDST2, PIK3R5, MGLL, RCC2,
SKA2, MPPE1, HACE1, EPB41L2, KCTD20, HOXA2, COPS7A, GOSR2, HNRNPD, NR1D2, SIGIRR, ZCCHC24, SET, OGFOD1, GOLGA3, MAPKBP1, PRMT2, MINDY1, TNRC6B, TMEM209, PTBP2, DYRK1B, SPRYD7, ORMDL1, PDGFC,
HSPG2, CLNS1A, RAB35, VPS33A, CD109, TAL1, GALT, RPS2, CABLES1, CEP85L, MAPKAPK5, LOC110257935, DNAJB9, EYA3, CCNDBP1, TRIM33, FHOD3, ARPIN, GSR, SRPK1, TBCB, CRYZL1, RAB3GAP1, GLYCTK, LOC100622590,
ETFRF1, BAZ2A, ILDR2, ANAPC16, ZFYVE21, ANO6, CYP7B1, OTUD4, SLC12A6, KLHL28, ZYX, CNTF, IGSF1, MRPS22, ALG13, REXO2, LRRC57, WDR31, HEATR1, MBTD1, SLC25A17, EGFR, FKBP10, LOC102161654, MSRB3,
ICE2, ADGRL1, MCAT, RASGRP3, DAAM1, DUSP18, PLPBP, SRP54, ADD1, RNF44, NFATC2, MBTPS1, MRC1, ILDR1, ALDH6A1, LOC100153598, CCDC47, SEPTIN11, ZSWIM6, DMAP1, BCL2L1, HSF2BP, HIGD2A, ESS2, LEPROTL1,
NCOA7, SRSF5, AREL1, AMOTL1, LSM2, TRMT10A, POPDC3, RBM8A, KCNQ5, P4HA3, CCL5, RNLS, SP110, NSF, TMBIM1, ANKS1B, KRAS, PATZ1, MADD, MYOF, NUP85, LOC100154179, MRPL3, PLK2, RHBDD1,
ING3, PTPRB, TMCC3, GLTP, ZNF148, RANBP10, EIF5B, ENTPD6, PANK3, HSPA13, COPS5, MNAT1, TOM1L1, SGSM1, ACE, EPS8, CEBPD, HECTD1, P3H1, RBL1, ST8SIA1, GAS2L3, ARG2, ATL2, SPOCK1,
LTBP2, LOC100737265, MYO1D, SEC22A, NFX1, FOS, VGLL3, PRKD1, RMDN1, LOC100157018, PIP4K2B, NIT2, PGM2L1, CDKL5, ZMIZ1, PLSCR4, TRAPPC9, CD4, TMLHE, WLS, RBM18, FBXO11, CCDC71L, PDIA4, WASL,
TRPC4, AIFM2, C2, SNAPC1, IGF1, C5orf15, LRRK2, CILK1, BCLAF3, ANOS1-2, LARP4B, KCTD2, TPP2, RETREG1, KLF4, DTNB, DOCK7, TIA1, TTLL5, H2AC21, DDX52, SNX27, MVP, DEK, HNRNPLL,
PRELID3B, PREX1, PIP4K2A, SLC9A8, GGT7, RSL1D1, NAB2, SPECC1L, KLHL24, BACH1, MYCBP2, VWA5A, NUP210, MAN1A2, MTHFR, TMEM43, ZBTB41, ARID5B, SDE2, GPX8, MARCKS, MRPL13, RPS6KB1, AGO2, SKAP2,
C1QTNF2, CNTLN, POGLUT1, PRKAA1, HYI, ARHGAP42, NAMPT, OSMR, IPO11, MRPS26, LRP6, LOC100154182, LOC100521688, C14H12orf43, VPS13A, SMS, A0A287B5Q2_PIG, MYO7A, KIF21B, PBX3, MCM2, PMPCB, MTPAP, BLOC1S1, NNT,
EPS15, ANKRD40, CYTH2, DCTN1, SPRED2, RAB2A, SNX19, SEC14L1, MNDA, PIGV, SUN2, IRF2, CBX4, CHD2, BEX3, ERBB4, COQ5, MRPL52, PRCC, POGK, PITPNM3, SNORC, ULK1, RAI14, ABCC5,
RNF217, DLGAP4, MIR107, SEC24D, ART4, LHPP, CTPS2, NTRK3, MFAP3L, DOCK9, ssc-miR-296-5p, MIR105-1, STX18, QRICH2, AIF1, RPS6KC1, SPG7, XPO7, PTPRA, GOLM2, AP4E1, PGM5, TRUB2, ssc-miR-455-3p, CLC,
SPINT2, OSTF1, TNPO1, GART, PRRT1, MXD1, F1S4M2_PIG, ROMO1, ZBTB33, ATF7, LOC100510975, SLC44A1, TIAM1, MRPS15, PDGFRL, SOCS4, TRAF1, STARD3, MXD4, SLAIN1, KDM5C, TRAK1, AMIGO1, ELP1, GSK3A,
KAT6B, PENK, FBXL19, AATF, PSIP1, GALNT10, ND6, TTPAL, KAT7, DPT, CLASP2, BMP2K, LRIG2, TMEM230, TYROBP, TMEM204, SNX14, MIR874, CC2D2A, C7orf25, EMC2, ADCY9, RAP1GAP2, PSMD11, ECHDC1,
HDAC9, PSMD12, RPL24, PGM1, DDX42, BOD1L1, SSTR5, WDR13, ATP2C1, CIZ1, GFUS, PHACTR3, GDF9, BRK1, CACNG4, PKD2, MGAT4A, DACH1, HP, PRR30, FAM120A, TTLL7, MECP2, DTD1, LOC100153340,
GPAM, NUMA1, SORCS1, TIMCC, MYCT1, PYGO1, OGDH, MIR181A-1, ZBTB16, TTBK1, LOC102165849, PTCH1, SLC33A1, HDAC4, GAPVD1, SLC38A6, ATP5MC3, F1RXJ8_PIG, CNOT4, NDUFAF1, CSPP1, ACTR8, MAN2A2, COL2A1, ZMYND11,
NFASC, LGALS7, ISG15, TNPO3, BICRAL, REST, DPP8, CHORDC1, CLEC3B, UBP1, KDM7A, MIR29C, ADARB1, ATP6AP2, LOC100518170, ELL, MANF, RSPRY1, PDS5B, ZNF70, AP5Z1, AGPAT5, FAM13C, NOVA2, PNMT,
SRRT, SLC8A1, PCGF2, SUCLG2, PRIMA1, SS18, NPAS2, ECHDC2, HDAC2, FNBP1L, PAICS, TPK1, ZC3H6, SPOPL, NHEJ1, SSBP4, CCDC50, CCDC88A, GLYR1, ITGB5, H1-3, ETV3, NR1H2, PIGT, GAL3ST1,
SMARCC1, PWWP3B, PPP1R3C, RUVBL1, SELENON, EDEM3, ITIH5, TIAL1, FAM120B, SCAMP2, MIOS, IRF3, ENC1, ORC4, SEZ6L, CXCL10, GPD2, SDF2, AGTR2, SLC7A7, TRIM25, RAB9A, ARPC5, TMEM259, MRPL43,
GRIPAP1, B4GAT1, SEM1, ATP5MG, NES, RELCH, DNAJB12, NABP2, FAF1, STARD7, CCDC170, ACADM, LYZL6, VAC14, GOT1, THAP5, RALA, COG1, MRPL53, GSTZ1, ARL8B, CACNA1E, SCN8A, PPP1R9A, STOM,
GTPBP10, FAM3A, ABI3BP, CDK13, BECN1, ITPRIP, WASHC1, SMAP1, AGK, PRPF39, KLF8, AASDH, SH3PXD2B, PDE6D, THOC1, TM6SF1, BDH2, MTMR10, DR1, KCNE5, LRIG1, CYP3A22, BRD3, MAGI2, ALDH5A1,
BAG2, TPPP, DDX3X, YBX1, LOC100155572, RANGAP1, PROX1, ASB1, TXN2, STEAP4, BANP, LRBA, SKIC2, UBR3, SLC35B3, SCML1, MIA3, SLC41A3, PPP4R2, SLC5A4, TRIB1, VGLL4, AKAP5, GTF2IRD1, ANKRD12,
TRANK1, NPR1, TBC1D1, TPST1, TTYH3, TADA3, MTF2, LOC110259080, SLC7A9, C12orf29, LOC100515534, PDP1, TMEM192, A0A287AX26_PIG, ATF2, ZKSCAN1, CTNS, NUDT21, RING1, NHLRC2, FIGN, U2AF1L4, NCSTN, ALPL, TRIM27,
EXOC6B, TXNRD2, FAM171B, ADAMTS12, ADAR, METTL25, COMT, EXOSC6, TRMT2A, NR1H4, FAM8A1, ATG9A, OGFOD2, GPHN, ATP1B1, PTRH2, AKTIP, TERF2IP, FRMD4A, COL14A1, CPT1B, LANCL2, USP4, ADGRL4, KDELR1,
TBXAS1, LZTS2, PAEP, CCNK, EIF2AK2, RNF38, PPP1R10, TGFB2, SNRK, GLMP, PLOD3, GPR75, IFT88, GTPBP4, CXCR4, PSMD6, UCHL5, AHNAK2, CLK1, ZC3H15, MTR, RNASET2, CMIP, RARRES2, TMEM33,
TMX3, CTDSP2, ssc-miR-139-5p, GET1, ALKBH2, MRC2, ELF2, DESI1, LUC7L3, SSH3, ERCC6L2, TAFA4, SIAE, TARDBP, REPIN1, A0A287ATV8_PIG, SOCS3, MARCHF6, NELFE, FXYD6, MIR181B-2, TMTC3, ZBTB6, INTS14, TMED8,
ZCCHC2, SETDB2, TERF2, DMTF1, UQCRFS1, PCDH7, RLIM, EPB41, IQCE, LOC100515643, GUCY1B1, LOC100523244, CYP27A1, SHISA9, SYT12, MAP3K7, AFTPH, PRKAB2, GNL3L, SLC25A26, TSLIG3A, WHR1, DNAJC7, MDM4, CBFA2T2,
PLXNB3, NLRC5, FXR2, EIF1AY, FCN2, IL4R, PCM1, CAMTA2, LRRC41, TM7SF3, NFKB1, DDX28, RETREG2, DNAJB11, VCPIP1, CEP85, RHOH, UBTF, IGSF8, SCAPER, FHIP1B, HIGD1A, AKR1B1, ZNF292, PEF1,
PSMC1, FBXO30, OFD1, ZNF329, FMNL2, DHX57, SLC24A2, AHR, ZFHX3, TRIM62, APOD, CSDC2, SYNGAP1, CTSO, FGD6, GLA, NOL4L, TMEM178B, CLSTN1, MFSD6, NRDC, CENPI, LRCH3, SP2, RIMS2,
MFSD8, NAA35, DLC1, TATDN2, AKAP12, ZNF662, RPP21, TMTC1, ETFDH, TEAD4, RPS7, DLL3, ACAT1, VMA21, KDM5A, WDR19, CXCL9, YIPF1, LOC100152940, KCNC3, UGCG, TFE3, SEMA6D, DYNC1LI1, TLR4,
BCL11B, NCBP1, TMEM191C, SLC25A29, WT1, YIPF2, GMPR2, TANC2, LRPAP1, COL5A2, SAV1, EDC4, CDK6, SMPD4, RMDN2, SACM1L, PRKCI, PSMA3, CSTF3, LRP10, ERO1A, PRCP, SESN1, LOC110261043, PABIR2,
CPEB4, PUF60, PPIL3, HACL1, DHX35, FUNDC2, SLC46A3, DTWD1, GFM1, GPATCH2, TWF1, NRM, TMEM268, LONRF3, SRP68, SSBP1, CLEC14A, FAXDC2, ZMIZ2, PHYHIPL, MRTFB, CDC7, NUCB1, HADHB, PPAT,
GPR180, HS6ST1, LRRC1, RBM5, LOC100620521, SLC25A13, METTL3, SRSF11, GPS2, PANK1, MTFR1, SMARCC2, TAPT1, KDM2A, PTPRS, LTN1, AR, TTLL1, NR2C2, SHTN1, ALG8, PARP2, KAT8, MSH4, PA2G4,
CEP350, RASAL1, SCLY, ADGRG1, QPRT, MICU1, LRRC8B, METTL6, RPP30, NUP50, ASPH, ERP29, TBX20, RAB11FIP2, RIDA, GSG1L, PISD, PSMC5, GALNS, SARS1, FKBP15, PABPC4, WDR70, ZNF565, RALY,
PPM1G, RBPJ, ATP2B4, ZBTB11, DOP1A, TUBB4A, CCHCR1, ARHGEF17, IFT43, PYURF, SETD5, RBM17, SMIM15, LATS1, KLF5, MRPL10, ADAM19, REPS1, ACADS, SNRPG, SMARCD1, GARNL3, MIR338, AP1B1, DRG1,
NMD3, SYNE4, TSPAN12, IREB2, PHETA1, MED7, ACSL3, DOCK8, FAM3C, CRB2, MTHFSD, NAA60, HNF4A, MED12, CRADD, KANSL1, HYCC1, AHCTF1, GDAP1L1, LAMTOR3, RPS6KA3, PPTC7, MED1, ETV1, CSMD1,
SQOR, PLBD2, ADAM9, NFIL3, DNAJC1, ACVR1B, TFRC, SLC2A8, GAMT, GGPS1, PRKCE, NCK2, DDHD1, PEX5, LRRC40, GOLM1, SLC25A36, NEK4, H2AZ1, PSME4, STAM, PARP16, NMNAT2, PNPLA2, POLR3D,
CPLX1, CKM, TBC1D13, GABBR1, PDCL, RRAGC, GUCA2B, ANXA1, MRPL19, XPO5, TPX2, CCT8, DNAJC21, SLC39A14, HMGXB4, A0A5G2RBJ3_PIG, POMT2, CDC42EP3, AP4S1, IMP4, VPS4A, WWOX, MFSD11, SLC25A20, DIXDC1,
CA11, RUNDC3A, PLK4, TTC1, SLC49A4, CCDC43, COX5B, MAP3K3, SLC25A16, GLB1L, COPB2, RHOA, TMEM170A, HSDL1, AP1S2, PRUNE2, STIL, COQ4, TAB3, CHIC1, ITGB2, CASD1, ATG13, CHD8, GNAZ,
SLC4A3, AGER, LOC110255360, ARHGAP32, N4BP1, FURIN, RPL21, RPRD1B, EDC3, RSC1A1, OSCAR, MRAP2, BMP1, TPM2, UIMC1, PEX1, HDAC5, RPLP1, MIEN1, PDE3A, DEF8, BAZ1A, TIPRL, RBM22, PSMD3,
GOLGA4, GTF2E2, NME7, INPP5A, ETFB, RANBP6, SLC2A10, NIT1, ENOPH1, UHMK1, NPEPPS, UBFD1, MEMO1, AFG2A, ZFYVE1, ENTPD5, HPSE, ACP1, GRN, PEPD, NDUFS7, TOMM7, TCEA1, LOC100522225, SUOX,
ZFP64, NGLY1, EBAG9, SLC39A1, MTF1, CEP104, PSMD8, PRR14L, SLC8A2, KTI12, RLF, DHRS4, TAF15, ST3GAL5, HABP4, EPC1, CLN8, MYBL2, TMEM181, MED17, BTAF1, PLAC9, ACTR3B, CCDC6, CCDC71
